NPY1R
Homo sapiens, miEAA, NPInter mature

microRNAs (47):
- hsa-miR-124-3p
- hsa-miR-1304-5p
- hsa-miR-130a-3p
- hsa-miR-2116-3p
- hsa-miR-22-3p
- hsa-miR-23a-3p
- hsa-miR-23b-3p
- hsa-miR-26b-3p
- hsa-miR-302b-3p
- hsa-miR-302c-3p
- hsa-miR-302d-3p
- hsa-miR-3155a
- hsa-miR-3163
- hsa-miR-3188
- hsa-miR-335-3p
- hsa-miR-369-3p
- hsa-miR-374a-3p
- hsa-miR-374b-3p
- hsa-miR-375-3p
- hsa-miR-4259
- hsa-miR-4260
- hsa-miR-4269
- hsa-miR-4273
- hsa-miR-4287
- hsa-miR-431-3p
- hsa-miR-4316
- hsa-miR-433-3p
- hsa-miR-484
- hsa-miR-485-3p
- hsa-miR-495-3p
- hsa-miR-497-3p
- hsa-miR-506-3p
- hsa-miR-511-5p
- hsa-miR-515-3p
- hsa-miR-519e-3p
- hsa-miR-539-5p
- hsa-miR-548d-3p
- hsa-miR-548l
- hsa-miR-567
- hsa-miR-573
- hsa-miR-578
- hsa-miR-579-3p
- hsa-miR-629-3p
- hsa-miR-654-3p
- hsa-miR-655-3p
- hsa-miR-664a-3p
- hsa-miR-888-3p
